PMC8144624-41598 2021 90212 MOESM7 ESM.xlsx-apla04621 NOD LPS-Gene ID KEGG IRF6
Homo sapiens, Enrichr library Rummagene transcription factors

Study: PMC8144624
Set type: gene sets mined from supplementary tables of open-access papers
Resource: https://rummagene.com/

Genes (92):
- ANTXR2 (ANTXR cell adhesion molecule 2)
- MAPK13 (mitogen-activated protein kinase 13)
- CASR (calcium sensing receptor)
- GPRC6A (G protein-coupled receptor class C group 6 member A)
- JAK1 (Janus kinase 1)
- NOD1 (nucleotide binding oligomerization domain containing 1)
- MAPK12 (mitogen-activated protein kinase 12)
- NFKBIA (NFKB inhibitor alpha)
- TAB2 (TGF-beta activated kinase 1 (MAP3K7) binding protein 2)
- CHUK (component of inhibitor of nuclear factor kappa B kinase complex)
- TAB1 (TGF-beta activated kinase 1 (MAP3K7) binding protein 1)
- CCL5 (C-C motif chemokine ligand 5)
- MAPK9 (mitogen-activated protein kinase 9)
- NLRP12 (NLR family pyrin domain containing 12)
- BRCC3 (BRCA1/BRCA2-containing complex subunit 3)
- IFNAR1 (interferon alpha and beta receptor subunit 1)
- RNASEL (ribonuclease L)
- TXN2 (thioredoxin 2)
- ANTXRL (ANTXR like)
- MAP3K7 (mitogen-activated protein kinase kinase kinase 7)
- NFKB1 (nuclear factor kappa B subunit 1)
- TXNIP (thioredoxin interacting protein)
- NLRX1 (NLR family member X1)
- ITPR2 (inositol 1,4,5-trisphosphate receptor type 2)
- ATG16L1 (autophagy related 16 like 1)
- IL18 (interleukin 18)
- TICAM1 (TIR domain containing adaptor molecule 1)
- TNFAIP3 (TNF alpha induced protein 3)
- SUGT1 (SGT1 assembly cochaperone of MIS12 kinetochore complex)
- MAPK1 (mitogen-activated protein kinase 1)
- HSP90AA1 (heat shock protein 90 alpha family class A member 1)
- IRAK4 (interleukin 1 receptor associated kinase 4)
- TAB3 (TGF-beta activated kinase 1 (MAP3K7) binding protein 3)
- P2RX7 (purinergic receptor P2X 7)
- JUN (Jun proto-oncogene, AP-1 transcription factor subunit)
- STING1 (stimulator of interferon response cGAMP interactor 1)
- MCU (mitochondrial calcium uniporter)
- VDAC3 (voltage dependent anion channel 3)
- IRF7 (interferon regulatory factor 7)
- GABARAPL2 (GABA type A receptor associated protein like 2)
- FADD (Fas associated via death domain)
- PLCB4 (phospholipase C beta 4)
- TRAF6 (TNF receptor associated factor 6)
- MAPK14 (mitogen-activated protein kinase 14)
- TRAF5 (TNF receptor associated factor 5)
- PANX1 (pannexin 1)
- DHX33 (DEAH-box helicase 33)
- ANTXR1 (ANTXR cell adhesion molecule 1)
- BCL2 (BCL2 apoptosis regulator)
- IL6 (interleukin 6)
- MAPK11 (mitogen-activated protein kinase 11)
- TP53BP1 (tumor protein p53 binding protein 1)
- PRKCD (protein kinase C delta)
- VDAC2 (voltage dependent anion channel 2)
- VDAC1 (voltage dependent anion channel 1)
- CARD9 (caspase recruitment domain family member 9)
- TRPM7 (transient receptor potential cation channel subfamily M member 7)
- TYK2 (tyrosine kinase 2)
- CASP8 (caspase 8)
- GABARAPL3 (GABA type A receptor associated protein like 3 (pseudogene))
- ATG5 (autophagy related 5)
- HSP90AA4P (heat shock protein 90 alpha family class A member 4, pseudogene)
- IFNAR2 (interferon alpha and beta receptor subunit 2)
- NAMPT (nicotinamide phosphoribosyltransferase)
- RIPK1 (receptor interacting serine/threonine kinase 1)
- MFN2 (mitofusin 2)
- MAPK10 (mitogen-activated protein kinase 10)
- MYD88 (MYD88 innate immune signal transduction adaptor)
- TBK1 (TANK binding kinase 1)
- PSTPIP1 (proline-serine-threonine phosphatase interacting protein 1)
- DNM1L (dynamin 1L)
- TRAF2 (TNF receptor associated factor 2)
- TRPM2 (transient receptor potential cation channel subfamily M member 2)
- TXN (thioredoxin)
- CTSB (cathepsin B)
- TLR4 (toll like receptor 4)
- TANK (TRAF family member associated NFKB activator)
- ITPR1 (inositol 1,4,5-trisphosphate receptor type 1)
- IKBKB (inhibitor of nuclear factor kappa B kinase subunit beta)
- PLCB2 (phospholipase C beta 2)
- MAPK8 (mitogen-activated protein kinase 8)
- RHOA (ras homolog family member A)
- TRPV2 (transient receptor potential cation channel subfamily V member 2)
- RIPK2 (receptor interacting serine/threonine kinase 2)
- TRAF3 (TNF receptor associated factor 3)
- GABARAPL1 (GABA type A receptor associated protein like 1)
- MFN1 (mitofusin 1)
- PLCB1 (phospholipase C beta 1)
- IKBKE (inhibitor of nuclear factor kappa B kinase subunit epsilon)
- NEK7 (NIMA related kinase 7)
- ITPR3 (inositol 1,4,5-trisphosphate receptor type 3)
- ERBIN (erbb2 interacting protein)
